Organism: Mus musculus
Source: DIANA-TarBase v9

Targets supported by HITS-CLIP (1425):
0610030E20Rik, 1700123O20Rik, 2010315B03Rik, 2510039O18Rik, 2610021A01Rik, Aak1, Abca1, Abcb1b, Abcb7, Abcc1, Abcc3, Abhd13, Abhd17b, Abl1, Abl2, Acaa2, Acadsb, Acap2, Acbd3, Acbd6, Acox3, Acp2, Acsl1, Adam4, Adam8,
Adam9, Adamts10, Adap2, Adcy6, Adcy7, Adgre1, Adnp, Adnp2, Ado, Adrb2, Aebp2, Aff1, Afg3l2, Aftph, Aggf1, Ago1, Ago3, Agpat5, Ahnak, Ahrr, AI661453, AI987944, Ajuba, Akap10, Akap13,
Akna, Alg10, Alg11, Alms1, Alox5ap, Als2, Amdhd2, Amotl2, Anapc11, Angel2, Angptl2, Ankfy1, Ankhd1, Ankib1, Ankrd33b, Ankrd52, Anln, Anxa1, Ap4b1, Ap5m1, Apaf1, Apbb1ip, Api5, Apobec1, Apobr,
Apoe, Arap1, Arap3, Arf6, Arhgap19, Arhgap22, Arhgap30, Arhgap31, Arhgap4, Arhgap45, Arhgef11, Arhgef12, Arhgef2, Arid1a, Arid1b, Arid4b, Arid5b, Arl5b, Armc1, Arnt, Arrb1, Arrdc1, Arsb, Ascc3, Asf1b,
Ash1l, Asph, Asprv1, Asxl2, Atad2, Atad5, Atf1, Atf3, Atf6, Atf6b, Atf7, Atf7ip, Atg2b, Atm, Atn1, Atosa, Atosb, Atp13a3, Atp6v0e, Atp7a, Atp8b4, Atrn, Atxn1, Atxn1l, Atxn3,
AW146154, AW554918, B2m, B3gnt2, B4galt1, B4galt3, B4galt5, B4galt6, Bahd1, Bak1, Baz1a, Baz1b, Baz2a, Bcl10, Bcl2, Bcl2l11, Bcl6, Bcorl1, Bdp1, Bend4, Bhlhe41, Blnk, Bltp3a, Bmf, Bmp2k,
Bptf, Brd1, Brd3, Brd8, Brwd3, Bsn, Bst2, Btaf1, Btg1, Btg2, Btk, Bub3, C1galt1, C1qa, C1qb, C3ar1, C5ar1, C5ar2, Cacna1d, Cacul1, Calcrl, Camk1, Camta2, Capg, Casd1,
Casp2, Castor2, Cav2, Cbl, Ccdc61, Ccdc82, Ccl2, Ccl9, Ccna2, Ccnd1, Ccnf, Ccnk, Ccnl2, Ccnt2, Ccny, Ccr2, Cd180, Cd28, Cd2ap, Cd300lb, Cd300ld, Cd36, Cd3e, Cd44, Cd53,
Cd74, Cd84, Cd93, Cdc42se2, Cdca4, Cdk12, Cdk14, Cdk18, Cdk19, Cdk6, Cdkn1b, Cebpa, Cebpb, Celf1, Celf2, Cenpe, Cep162, Cep192, Cep250, Cep350, Cep43, Cep78, Cep83, Cers2, Cert1,
Cfap97, Cflar, Cfp, Cggbp1, Chd2, Chd7, Chek2, Chic2, Chm, Cipc, Clec12a, Clec4a1, Clec4d, Clock, Cluh, Cmpk2, Cmtm6, Cmtm7, Cndp2, Cnih4, Cnnm3, Cnot4, Cnot6l, Cnot9, Cntrl,
Coa5, Colec12, Cox15, Cpeb2, Cpeb3, Cpped1, Cpt1a, Creb1, Creb5, Crebrf, Creg1, Crim1, Crtc1, Cry2, Crybg3, Csf1r, Csf2ra, Csf2rb, Ctdp1, Ctdsp1, Ctdsp2, Ctdspl2, Ctnna1, Ctsa, Ctsc,
Ctsh, Ctso, Ctss, Ctsz, Cttnbp2nl, Cux1, Cwf19l2, Cx3cr1, Cyb561a3, Cybb, Cyld, Cyth1, Dab2, Dagla, Dbt, Dcaf12, Dcaf4, Dcakd, Dclre1c, Dcp1a, Dcp1b, Dcp2, Ddi2, Ddit4, Ddx3y,
Ddx46, Dennd1b, Dennd4b, Dennd5a, Depdc5, Dgkd, Dhrs3, Dhx33, Diaph1, Dido1, Dipk1a, Dis3l, Dlg1, Dmxl1, Dnajb11, Dnajb14, Dnajc16, Dnajc3, Dnm2, Dnmt1, Dnmt3a, Dock10, Dock2, Dolk, Dop1b,
Dot1l, Dram1, Dse, Dtnbp1, Dusp1, Dusp4, Dusp5, Dyrk1a, Dyrk2, Ecm1, Edc4, Edem1, Edrf1, Eea1, Efcab14, Efhd2, Ehd4, Ehmt1, Eif2ak1, Eif2ak2, Eif2ak4, Eif4ebp2, Elf2, Elk3, Elk4,
Ell, Ell2, Elmo1, Elovl1, Emilin2, Eml4, Emsy, Enoph1, Ep300, Ep400, Epb41, Epb41l2, Epc1, Epg5, Eppk1, Epsti1, Erap1, Erbb3, Erich1, Erlec1, Erlin1, Esco1, Ets1, Ets2, Etv3,
Evi5, Exoc8, Exosc2, F11r, F13a1, Fam111a, Fam117b, Fam120a, Fam193a, Fam53c, Fam91a1, Fancm, Farp2, Fat3, Fbxl14, Fbxo33, Fbxo38, Fcgr1, Fech, Fem1c, Fhip2a, Filip1l, Fiz1, Flna, Fmn1,
Fmnl1, Fmnl2, Fndc3a, Fndc3b, Fnip1, Fnip2, Folr2, Fos, Foxk1, Foxo1, Foxp1, Frrs1, Frs2, Fsbp, Fuca2, Fundc1, Furin, Fxyd5, Fyb1, Fyco1, G2e3, G3bp1, Gabpb2, Galk1, Galnt7,
Gan, Gas2l3, Gas7, Gatad2a, Gatad2b, Gatc, Gatm, Gcc2, Gclm, Gcnt1, Gdpgp1, Gfm2, Ggta1, Ginm1, Git1, Git2, Gk, Glt8d1, Gm10521, Gm20431, Gm21969, Gm42674, Gm49339, Gm49368, Gmip,
Gna13, Gng12, Golga3, Golga4, Golgb1, Golm1, Gpatch8, Gpnmb, Gpr65, Gramd1b, Grk5, Grn, Gsdmd, Gse1, Gsk3a, Gtf3c2, Gxylt1, H2-Aa, H2ac20, H3c15, H3c3, H6pd, Hapstr1, Haus6, Hcfc1,
Hcfc2, Hck, Hcls1, Hdac4, Heatr1, Heatr5a, Heca, Hectd2, Hells, Helz2, Herc3, Herpud1, Hexa, Hgs, Hgsnat, Hhex, Hic2, Hipk1, Hipk2, Hipk3, Hk2, Hk3, Hmga2, Hnrnpll, Hook2,
Hps3, Hsf1, Htatsf1, Htt, Hyal1, Hycc2, Id2, Ide, Iffo2, Ifit2, Ifngr2, Igf1, Igf2r, Igfbp2, Iigp1, Ikbke, Ikzf1, Il10ra, Il21r, Il2ra, Il2rg, Il4ra, Il7r, Ilrun, Imp4,
Impa1, Ing5, Ino80d, Inpp5d, Inppl1, Ints6, Ints7, Ippk, Iqgap1, Iqgap2, Iqsec1, Irak4, Irf1, Irf2, Irf4, Irf5, Irgm2, Irs2, Isoc1, Itga4, Itga5, Itgam, Itgav, Itpkb, Itprid2,
Itpripl2, Itsn2, Iws1, Jade1, Jag1, Jdp2, Josd1, Jun, Kansl1l, Kansl3, Kat14, Kat2a, Kat6a, Katnbl1, Kcnn4, Kdelr2, Kdm1b, Kdm3a, Kdm3b, Kdm7a, Kdr, Kif1c, Kif20b, Kif21b, Kif4,
Klf10, Klf13, Klf2, Klf3, Klf4, Klhl2, Klhl21, Klhl24, Klhl28, Klhl42, Klhl8, Kmt2a, Kmt2b, Kmt2c, Kmt2d, Kmt2e, Kmt5b, Kntc1, Kpna4, Kpna6, Kri1, Krit1, L3mbtl2, Lair1, Lamc1,
Laptm5, Lats1, Lcorl, Lcp1, Ldah, Ldlrap1, Lemd3, Leng8, Lfng, Lgals3, Lgals9, Lhfpl2, Lif, Lilrb4b, Lima1, Lipa, Litaf, Lmf2, Lmnb2, Lmo2, Lmtk2, Lonrf1, Lpin2, Lpl, Lpxn,
Lrch1, Lrch4, Lrig1, Lrig2, Lrp1, Lrp10, Lrrc40, Lrrc8b, Lrrfip1, Lrrfip2, Lsg1, Lsm14a, Ltn1, Luzp1, Lyn, Lyst, M6pr, Macir, Mafg, Man1a2, Man2a1, Map3k1, Map3k2, Map3k3, Map3k4,
Map3k7, Map3k8, Map4k3, Mapk14, Mapk1ip1l, Marf1, Mat2b, Mbd6, Mbnl1, Mbnl2, Mbtps1, Mbtps2, Mcm6, Mcm9, Mctp1, Mdc1, Mdfic, Mdn1, Mecp2, Med1, Med12, Med13, Med13l, Med15, Mef2c,
Metap1, Metrnl, Mettl14, Mex3c, Mfap3, Mfsd12, Mia2, Micall2, Micu1, Mideas, Mier2, Miso1, Mitf, Mki67, Mknk2, Mlec, Mllt1, Mllt6, Mlxip, Mnt, Mob1a, Mob2, Mob3a, Mocos, Mon2,
Morc2a, Morc3, Mpeg1, Mphosph8, Mpp1, Mpv17, Mpzl2, Mrm2, Mroh2a, Mrpl24, Mrpl35, Mrps2, Mrtfa, Mrtfb, Ms4a6b, Msl2, Msr1, Mtcl2, Mthfr, Mthfsl, Mtmr1, Mtmr10, Mtmr3, Mtor, Mtr,
Mtss1, Mvp, Mx1, Mybbp1a, Myg1, Myh9, Myo10, Myo18a, Myo1c, Myo1e, Myo1f, Myo9b, Myof, Mysm1, N4bp1, Naa50, Naa60, Nab1, Nadk, Napg, Narf, Nbas, Nbeal2, Ncald, Ncapg2,
Ncaph2, Nceh1, Ncf1, Nckap1l, Ncoa1, Ncoa2, Ncoa3, Ncor2, Ndst1, Nectin1, Nek9, Nemf, Nfam1, Nfat5, Nfatc1, Nfkbiz, Nfrkb, Nfx1, Nfxl1, Nfya, Nhlrc3, Nhp2, Niban1, Nin, Nip7,
Nipa2, Nipal4, Nipbl, Nlrc5, Nlrp1b, Nme7, Noc4l, Nom1, Nop53, Nop9, Notch2, Npc1, Nr2f6, Nr3c1, Nrf1, Nrp2, Nsrp1, Nsun2, Nt5c2, Nt5dc2, Nudcd3, Nuf2, Numb, Nup153, Nup205,
Nup98, Nus1, Nvl, Oas1a, Oas1g, Oas2, Oasl2, Oga, Or5v1b, Orc3, Osbpl11, Osbpl3, Osgin2, Ostf1, Otulinl, Oxsr1, P2rx4, P2ry2, P2ry6, Pacc1, Pacsin2, Pag1, Pak2, Pak4, Pan3,
Pank2, Parg, Parp11, Parp14, Parp4, Patl1, Patz1, Paxip1, Pbx2, Pcgf3, Pcnt, Pcnx3, Pcolce, Pctp, Pde3b, Pde8a, Pdgfa, Pdhx, Pdlim5, Pdxdc1, Pdxk, Pdzd8, Peak1, Peds1, Pfkfb3,
Pfkl, Pgap1, Pggt1b, Pgp, Pgrmc2, Phaf1, Phc3, Pheta1, Phka2, Phkb, Phrf1, Pias1, Pias2, Pias3, Pias4, Piezo1, Pigm, Pign, Pigx, Pik3ap1, Pik3c2a, Pik3cb, Pik3cg, Pik3r1, Pik3r5,
Pikfyve, Pira12, Pirb, Pisd, Pitpnm1, Pkd1, Pkn2, Pkp1, Plagl2, Plau, Plcb2, Plcb3, Plcg2, Pld1, Pld4, Plekhf2, Plekhj1, Plekhm3, Plekho1, Plekho2, Plxdc1, Plxna1, Plxnb2, Pmel, Pmm2,
Pnisr, Pnn, Pnrc1, Pogz, Pole2, Polg, Polk, Polq, Polr2b, Pon3, Pot1b, Pou2f2, Ppfia1, Ppfibp1, Pphln1, Ppil4, Ppp1r10, Ppp1r13b, Ppp1r15b, Ppp2r5e, Ppp4r3a, Ppp4r3b, Pprc1, Pptc7, Prdm15,
Prex1, Primpol, Prkcb, Prkch, Prkd2, Prkx, Prmt2ip, Prpf4b, Prpf6, Prps1l3, Prr14l, Psd4, Pskh1, Pstpip1, Ptafr, Ptcd2, Ptchd1, Ptdss2, Ptk2b, Ptpn23, Ptpn6, Ptpn7, Ptpre, Ptprj, Pum1,
Pum3, Pura, Purb, Pwwp2b, Qki, Qser1, R3hcc1l, Rab11fip5, Rab12, Rab20, Rab21, Rab22a, Rab3gap2, Rab3il1, Rab40c, Rab7b, Rab8b, Rad18, Rad50, Ralb, Ralgapa2, Rap1a, Rap2a, Rap2b, Rapgef1,
Rapgef2, Rara, Rasa4, Rasgef1b, Rasgrp1, Rassf2, Rassf4, Rbbp6, Rbl1, Rbm12b2, Rbm15b, Rbm26, Rbm33, Rbm47, Rbpj, Rcor1, Recql5, Reep3, Retreg1, Rexo1, Rgs2, Rhoq, Rigi, Rin2, Ripor1,
Rmnd5a, Rmnd5b, Rmp64, Rnf111, Rnf13, Rnf149, Rnf19a, Rnf19b, Rnf213, Rnf44, Rngtt, Rock1, Rock2, Rpa3, Rpe, Rpl7l1, Rprd1b, Rps6ka5, Rrbp1, Rreb1, Rrm2, Rrp8, Rsad2, Rsbn1l, Rsf1,
Rtf2, Runx1, Runx3, Rxra, S100a14, S100a4, S1pr1, S1pr2, Sacs, Safb, Samd9l, Samhd1, Samtor, Sash1, Scaf11, Scaf4, Scaf8, Scarf1, Scfd2, Sdad1, Sdc1, Sdc4, Sdhaf2, Secisbp2, Secisbp2l,
Sel1l, Selenop, Senp1, Senp5, Septin2, Septin8, Setd1a, Setd1b, Setx, Sf3a3, Sfmbt1, Sgms1, Sh3pxd2b, Sh3tc1, Sik1, Sik2, Sipa1l2, Sirpa, Sirt1, Ski, Skil, Skp2, Slamf7, Slbp, Slc11a2,
Slc12a6, Slc15a3, Slc16a10, Slc16a6, Slc19a2, Slc23a2, Slc25a16, Slc25a24, Slc25a25, Slc25a30, Slc25a44, Slc31a1, Slc35a5, Slc38a10, Slc38a12, Slc39a13, Slc41a2, Slc43a2, Slc4a2, Slc4a7, Slc5a3, Slc66a3, Slc6a6, Slc72a1, Slc7a8,
Slc9a1, Slf2, Slfn2, Slfn8, Slfn9, Slk, Slmap, Sltm, Smad4, Smarcad1, Smarcal1, Smarcd2, Smc2, Smc3, Smc4, Smc6, Smchd1, Smcr8, Smg1, Smox, Smurf1, Snap23, Snapc3, Sntb2, Snx20,
Snx25, Snx27, Snx29, Snx30, Snx5, Snx8, Snx9, Soat1, Socs1, Socs3, Socs6, Sp1, Sp100, Spacdr, Spart, Spen, Spg11, Spink5, Spint1, Spopl, Sppl3, Spred1, Sptlc1, Srcap, Srek1,
Srgap2, Srpra, Ssh2, Ssh3, St3gal1, St3gal5, St8sia4, Stag1, Stag2, Stam2, Stard9, Stil, Stim2, Stk10, Stk3, Stk4, Stk40, Stx16, Stx3, Stxbp4, Stxbp5, Suco, Sulf2, Sun2, Supt16,
Susd3, Susd6, Suv39h1, Swap70, Syngr2, Synj2, Sypl1, Syvn1, Szrd1, Tab2, Taf3, Tank, Taok3, Tasl, Tasor, Tasor2, Tatdn2, Tbc1d15, Tbc1d20, Tbc1d5, Tbcel, Tbk1, Tbl1xr1, Tbrg4, Tbxas1,
Tcirg1, Tdrd7, Tead4, Tec, Tent4b, Tent5a, Tep1, Tet2, Tet3, Tfeb, Tgfbi, Tgfbr1, Tgs1, Tiam1, Tiparp, Tle4, Tln1, Tlr13, Tlr2, Tlr7, Tmcc1, Tmem106a, Tmem106b, Tmem127, Tmem128,
Tmem14c, Tmem170b, Tmem209, Tmem245, Tmem38b, Tmem68, Tmpo, Tmtc3, Tnfaip8, Tnfrsf11a, Tnfrsf21, Tnip3, Tnpo1, Tnrc6a, Tnrc6b, Tnrc6c, Tns3, Topors, Tor1aip1, Tor1b, Tor4a, Tpcn2, Tpp1, Tpra1, Tpx2,
Tra2a, Trabd, Traf3, Traf6, Traf7, Trafd1, Tram1, Trap1, Trappc10, Trappc11, Trappc12, Trem2, Treml6, Trim25, Trim30a, Trim30d, Trio, Trip11, Trmt2a, Trp53inp1, Trpm7, Trps1, Trpv3, Tsc1, Tsc22d2,
Ttc14, Ttc7, Ttc7b, Tti1, Tubgcp3, Tut4, Txndc15, Txndc5, Txnip, Uap1l1, Ubac2, Ube2c, Ube2f, Ube2g1, Ube2q1, Ubiad1, Ubn1, Ubn2, Ubr2, Ugt1a6b, Uhrf2, Umps, Unc13d, Upf1, Upf2,
Usf3, Uso1, Usp24, Usp25, Usp28, Usp36, Usp45, Usp8, Utp6, Vac14, Vamp3, Vcpip1, Vezf1, Vps37a, Vps54, Vps72, Vrk3, Vwa5a, Wapl, Wasf2, Washc4, Washc5, Wasl, Wbp1l, Wdfy4,
Wdhd1, Wdr12, Wdr36, Wdr43, Wdr5, Wdr62, Wdr7, Wdr91, Wee1, Wipf1, Wipf2, Wls, Wwp1, Xpo7, Xrn1, Xylt2, Yeats2, Yod1, Ypel5, Yy1, Zap70, Zbed6, Zbtb1, Zbtb20, Zbtb24,
Zbtb26, Zbtb34, Zbtb35, Zbtb4, Zbtb43, Zbtb44, Zbtb7b, Zc3h12c, Zcchc14, Zcchc24, Zcchc7, Zdhhc20, Zdhhc3, Zeb1, Zeb2, Zfat, Zfc3h1, Zfhx2, Zfhx3, Zfp1, Zfp101, Zfp146, Zfp160, Zfp202, Zfp217,
Zfp248, Zfp26, Zfp273, Zfp280b, Zfp280c, Zfp292, Zfp3, Zfp322a, Zfp335, Zfp346, Zfp367, Zfp36l1, Zfp384, Zfp386, Zfp397, Zfp426, Zfp446, Zfp451, Zfp516, Zfp52, Zfp607a, Zfp609, Zfp652, Zfp655, Zfp68,
Zfp69, Zfp703, Zfp715, Zfp748, Zfp770, Zfp800, Zfp866, Zfp868, Zfp91, Zfp933, Zfp935, Zfp942, Zfp948, Zfp955b, Zfp958, Zfx, Zfyve16, Zfyve27, Zhx1, Znfx1, Znrf1, Zscan26, Zscan29, Zswim3, Zswim4

Targets supported by HITS-CLIP, sRNA-Seq (686):
Csde1, Rasa1, Arf1, Eprs1, Lmbrd2, Lrrc58, Lpgat1, Slc25a12, Gpi1, Naca, Rps6ka3, Shoc2, Cdc50a, Pip5k1c, Tubb2a, Mocs2, Arl8b, Spast, Nucleolin, Grb2, Kif2a, Sdc3, Rlim, Snd1, Msn,
Jarid2, Ccar1, Ptbp3, Rps20, Ywhae, Plec, Hsp90ab1, Ctr9, Eif4g2, Srsf11, Prdx6, Rbms1, Gatad1, Ube2s, Sf3b1, Tsnax, Atrx, Atp2b1, Usp47, Dstn, Cers6, Exoc5, Degs1, Cul4a, Mib1,
Slc20a1, Bag6, Txnrd1, Zfp871, Atp1b3, Dync1li2, Tial1, Ddx24, Tm2d2, Calm2, Herc2, Tcf25, Map4, Yipf6, Cox17, Calm3, Cyrib, Coxfa4, Dgkz, Arl8a, Usp48, Psme4, Acsl4, Ctnnd1, Atp6v1a,
Foxk2, Rabggtb, Slc25a3, Calr, Epb41l1, Smarca4, Morf4l2, Ppp2r5c, Hdlbp, Dnajc5, Macf1, Skp1, Usp7, Stom, Csk, Anxa2, Stx12, Ogdh, Ly6e, Hexb, Prnp, Mkln1, Myo5a, Acin1, Tm9sf3,
Prkcd, Dhx15, Klhl9, Madd, Senp6, Cdc42bpb, Sptan1, Psmd11, Rab7, App, Clic1, Eif5, Eif4a3, Cfl2, Tpd52l2, Sbf2, Atxn10, Actn4, Baz2b, Akr1a1, Prkar1a, Hspa4, Ewsr1, Ube2k, Gak,
Capza2, Aldoa, Cacna1a, Parvb, Saraf, Syt11, Pea15a, Cfl1, Lrpap1, Klc1, Srrm1, Ddx6, Pdia3, Add1, Pi4ka, Chd3, Eif4g1, Glud1, U2af1, Pip4p1, Eif5a, Hif1a, Ppib, Rere, Klf6,
Ppp4r1, Actb, Polr2a, Ccdc47, Ivns1abp, Tardbp, Ppp6r3, Sbno1, Slc25a36, Top2b, Klhdc2, Raph1, Scd2, Ttc13, Dock4, Tpp2, Mapk9, Cab39, Ubap2, Wdr82, Ubap2l, Usp19, Acot7, Srsf1, Sec24c,
Ddx17, Ube3a, Ap1b1, Pafah1b1, Wbp2, Tom1l2, Ncor1, Wdfy3, Ap1g1, Ubl3, Pkm, Tpm1, Cep170, Taok1, Cdk17, Bach1, Eif3m, Phax, H13, Clta, Abi1, Gspt1, Rnf38, Cpeb4, Nucks1,
G3bp2, Hnrnpul1, Huwe1, Luc7l3, Srsf6, Matr3, Ip6k1, Vps53, Fgd4, Cmip, Mrps15, Ppm1g, Lnpep, Pnpla8, Uhmk1, Snx2, Etnk1, Ptp4a2, Cox8a, Eloc, Iars1, Hip1, Rnf41, Commd8, Smg7,
Dars1, Usp3, Slc3a2, Bzw1, Rpl23, Vps13a, Uqcrb, Strn3, Midn, Arpc4, Tnpo3, Hnrnpul2, Ubr5, Hectd1, Pigk, Rsrp1, Snx10, Phip, Marcks, Pja2, Srrm2, Drg1, Ythdf3, Rap1gds1, Arhgdia,
Os9, Nsd1, Zfp512, U2surp, Usp15, Cap1, Zfp638, Cct5, Nf1, Serinc1, Ddx3x, Vps29, Hspa5, Ube2l3, Hsd17b12, Akt3, Rnf4, Zranb2, Snrnp200, Ggnbp2, Nras, Ubash3b, Tnks, Ccdc88a, Ppp6c,
Stat3, Ube2d1, Ccng1, Ythdf1, Mapk1, Spp1, Ppp2r2a, Ccdc186, Zmiz1, Rtn4, Arhgap5, P4hb, Vta1, Mkrn1, Cul3, Ptprs, Agfg1, Dhx9, Snx3, Xpr1, Rabep1, Usp5, Cdc42, Ipo7, Zfp644,
Trim44, Ndfip2, Foxn3, Akap9, Gde1, Ube2z, Eps15, Prpf8, Cd47, Fth1, Rps3, Xpo1, Dync1i2, Olfm1, Hnrnph2, Fnbp1, Rtn3, Cnot7, Naa15, Ube2e3, Frmd4a, Tmed7, Fyttd1, Arhgap21, Gnaq,
Myadm, Serbp1, Tnks2, Ahcyl1, Pcbp1, Eif3c, Tfrc, Tpm4, Extl3, Tor1aip2, Apc, Acadm, Nrdc, Usp9x, Zfp706, Setd3, Herc1, Tpd52, Aplp2, Ube2m, Tpm3, Zmym2, Paip2, Zdhhc17, Nktr,
Ube2e2, Nub1, Kif5b, Cds2, Relch, Vps50, Septin7, Itga6, Arl6ip5, Actn1, Agps, Trpc4ap, Ptbp2, Rnf2, Atg12, Rnf14, Bclaf1, Ube2v2, Nap1l1, Ubr4, Akap11, Slc39a6, Ccdc50, Ecpas, Gapvd1,
Uba1, Trp53bp1, Nbr1, Cdc27, Alcam, Psmb2, Msmo1, Arhgef7, Tle1, Hsp90b1, Ergic2, Arf3, Bcl2l13, Pdia6, Lrrc59, Hnrnpab, Smad2, Hnrnpl, Cops2, Ppp2ca, Atp5if1, Ctnnb1, Lrp8, Ppp1ca, Slc38a1,
Canx, Arfgef1, Mcl1, Dock7, Rragc, BC005537, Napa, Bcl2l1, Nrp1, Cript, Prrc2c, Ipo9, Cspp1, H3f3b, Arih1, Far1, Vim, Wdr26, Nptn, Brd4, Sdcbp, Arpc5, Hnrnpr, Ppm1a, Sf1,
Plekhb2, Vapb, Ckap5, Top1, Son, Scyl2, Phc2, Jmjd1c, Mtmr2, Tubb5, Clip1, Tcf20, Rab2a, Dynll2, Ppp4c, Larp4b, Pmp22, Farsb, Rpl10, Csnk1g1, Gsk3b, Mapre1, Srebf2, Ucp2, Rab5c,
Rc3h2, Map1lc3b, Hnrnpa1, Arpc1a, Tomm70a, Aacs, Mdm4, Ensa, Dctn3, Rufy3, Sec23a, Mapk6, Cic, Ywhag, Eif4g3, Ap2b1, Fasn, Nipsnap3b, Itm2b, Bltp1, Itsn1, Cnot1, Gna12, 2510009E07Rik, Lrp12,
Nav1, Hnrnpu, Vbp1, Atp11a, Rab18, Sin3b, Slc35a4, Kras, Sh3kbp1, Rpl7, Laptm4a, Abr, Ids, Eif3a, Csnk1a1, Rap1b, Taf1d, Ipo4, Ankrd13a, Serf2, Dram2, Brd2, Atp1a1, Fam168b, Cyb5r3,
Pcm1, Rb1cc1, Mdh2, Rtraf, Phf14, Ap3d1, Rps9, Stt3b, Gnai2, Qrich1, Kpnb1, Dnajc13, Ireb2, Reep5, Marchf5, Ranbp2, Lims1, Actr3, Cdkn1a, Asap1, Dusp3, Ap2a2, Prdx1, Clasp2, Npepps,
Atp6v1h, Osbpl8, Pten, Spag9, Ppp3cb, Ssr2, Slc30a9, Psmb4, Cul2, Cldnd1, Rbm25, Kdm2a, Ptpn12, Paics, Rrp1, Flii, Gmfb, Dnaja2, Psap, Ubr3, Nmt2, Pcdh7, Plk2, Atp6v1b2, Gnptab,
Sh2b3, Appbp2, Mia3, Nufip2, Atp6v0a1, Pum2, Mtmr6, Idh3g, Atox1, Ctnnd2, Map4k4, Ylpm1, Gnb1, Eif4a2, Ist1, Abce1, Ctsb, Ccdc127, Necap1, Clcn3, mt-Nd5, Glrx3, Greb1l, Arhgap12, Snx4,
Gnai3, Zc3h7a, Ywhaq, Itgb1, Ttbk2, Nsd2, Clcn5, Ipo5, Tsn, Vps4b, Dst, Nfe2l1, Eif5b, Crk, Gns, Bmpr2, Prpf40a, Zfp106, Mbd5, Azin1, Eif3b, Atp5f1b, Rab1a, Eif4h, Usp34,
Cox14, Pid1, Dctn4, Agtpbp1, Pdpk1, Rsrc2, Syne1, Arcn1, Tpr, Nsd3, Ago2, Fbxw11, Picalm, Larp1, Vamp4, Phf3, Nol4l, Sema4d, Wnk1, Ube2b, Phf20, Wtap, Gls, Nisch, Ddb1,
Eif4e, Atf2, Rabgap1, Eef2, Zfp445, Max, Fem1b, N4bp2l2, Raf1, L1cam, Chd4, Copa, Lcor, Snrnp70, Med21, Atp2a2, Mat2a, Clip2, Ifnar1, Enc1, Apbb2, Pank3, Ifrd1, Pitpna, Rab11a,
Thoc7, Mycbp2, F2r, Slc38a2, Prrc2a, Mapk3, Bltp2, Aopep, Hnrnpa2b1, Gdi2, Cltc, Chd8, Zfand5, Gnas, Dync1h1, Il6st, Nup58, Birc6, Ece1, Lin7c, Hnrnpk, Aff4, Rnf130, Anapc5, Elp3,
Ankrd17, Smarca5, Map2k4, Dnajc7, Dennd1a, Fubp1, Ssr3, Wsb1, Shtn1, Carhsp1, Acly

microRNA: mmu-miR-139-5p
